PMC3229113-gmb-34-1-587-suppl1.pdf-10-KSR2 KSR2
Homo sapiens, Enrichr library Rummagene kinases

Study: PMC3229113
Set type: gene sets mined from supplementary tables of open-access papers
Resource: https://rummagene.com/

Genes (15):
- ACTR2 (actin related protein 2)
- ACVR1 (activin A receptor type 1)
- ACVR1B (activin A receptor type 1B)
- ACVR1C (activin A receptor type 1C)
- AMHR2 (anti-Mullerian hormone receptor type 2)
- BMPR1A (bone morphogenetic protein receptor type 1A)
- BMPR1B (bone morphogenetic protein receptor type 1B)
- BMPR2 (bone morphogenetic protein receptor type 2)
- ILK (integrin linked kinase)
- MLKL (mixed lineage kinase domain like pseudokinase)
- RAF1 (Raf-1 proto-oncogene, serine/threonine kinase)
- RIPK1 (receptor interacting serine/threonine kinase 1)
- RIPK2 (receptor interacting serine/threonine kinase 2)
- RIPK3 (receptor interacting serine/threonine kinase 3)
- RIPK4 (receptor interacting serine/threonine kinase 4)
